Organism: Nakaseomyces glabratus CBS 138
Source: Gene Ontology annotations
Aspect: cellular component
Evidence codes: IEA electronic annotation

Genes annotated directly: part of, IEA (14):
CAGL0A04719g, CAGL0D03058g, CAGL0F01199g, CAGL0F04477g, CAGL0G01804g, CAGL0H06105g, CAGL0H07007g, CAGL0H09548g, CAGL0I04906g, CAGL0I10406g, CAGL0L04312g, CAGL0M14003g, PUP2, SCL1

GO term: proteasome core complex
A multisubunit barrel shaped endoprotease complex, which is the core of the proteasome complex.
Identifier: GO:0005839
Synonyms: macropain
Parent terms: is a intracellular protein-containing complex; is a catalytic complex; part of proteasome complex
Child terms with annotated genes: proteasome core complex, alpha-subunit complex (2); proteasome core complex, beta-subunit complex (1)
